Compounds and their targets, Probes & Drugs
Organism: Homo sapiens

HF50731: CXCL12 (cellular pActivity 6.21); CXCR4 (biochemical pActivity 7.7; cellular pActivity 7.31)
PD179682: CXCL8 (biochemical pActivity 6.3)
PD119622: CXCL8 (biochemical pActivity 6.4); PTGS2 (biochemical pActivity 5.41)
PD179683: CXCL8 (biochemical pActivity 7.89)
PD179684: CXCL8 (biochemical pActivity 8.05)
NAVARIXIN: CXCR1 (antagonist); MADCAM1 (other); CXCR2 (modulator)
PD178841: CXCR1 (biochemical pActivity 4.48); CXCR2 (biochemical pActivity 6.07)
PD178972: CXCR1 (biochemical pActivity 4.68); CXCR2 (biochemical pActivity 6.7; cellular pActivity 6.7)
NSC 157449: CXCR1 (biochemical pActivity 4.74; cellular pActivity 4.74); CXCR2 (antagonist; biochemical pActivity 6.3; cellular pActivity 6.5)
PD178833: CXCR1 (biochemical pActivity 4.82); CXCR2 (biochemical pActivity 7.6; cellular pActivity 7.6)
CXCR2-IN-2: CXCR1 (biochemical pActivity 5.42); CXCR2 (biochemical pActivity 7.4; cellular pActivity 8.64)
PD119618: CXCR1 (biochemical pActivity 5.58; cellular pActivity 5.58); CXCR2 (biochemical pActivity 8.22; cellular pActivity 8.22)
(R)-Ibuprofen: CXCR1 (biochemical pActivity 6.96); CXCR2 (biochemical pActivity 6.96); CXCL8 (biochemical pActivity 7.3)
PD178832: CXCR1 (biochemical pActivity 7.66)
PD178261: CXCR1 (biochemical pActivity 8.74); CXCR2 (biochemical pActivity 8.74)
SCH 563705: CXCR1 (cellular pActivity 8.33); CXCR2 (cellular pActivity 8.94)
LADARIXIN: CXCR1 (modulator; biochemical pActivity 10.0; drug target); CXCR2 (biochemical pActivity 9.57)
reparixin: CXCR2 (allosteric modulator, modulator; biochemical pActivity 6.4); CXCR1 (modulator; biochemical pActivity 9.0; drug target); FFP (biochemical pActivity 4.15)
TALLIMUSTINE: CXCR2 (antagonist)
SX-517: CXCR2 (antagonist; biochemical pActivity 7.22; cellular pActivity 6.95); CXCR1 (cellular pActivity 6.05)
ELUBRIXIN: CXCR2 (antagonist; biochemical pActivity 7.66; drug target)
PD178842: CXCR2 (biochemical pActivity 4.96); CXCR1 (biochemical pActivity 4.33)
PD128609: CXCR2 (biochemical pActivity 6.89; cellular pActivity 7.67); CXCR1 (cellular pActivity 7.51)
(R,R)-CXCR2-IN-2: CXCR2 (biochemical pActivity 6.8; cellular pActivity 9.0)
CXCL-CXCR1/2-IN-1: CXCR2 (biochemical pActivity 7.37)
Vimnerixin: CXCR2 (biochemical pActivity 8.4)
CXCR2-IN-1: CXCR2 (biochemical pActivity 8.45)
AZD8309: CXCR2 (biochemical pActivity 9.0; cellular pActivity 8.95)
PD182424: CXCR2 (cellular pActivity 5.0)
CCR7-Cmp2105: CXCR2 (cellular pActivity 5.19); CCR7 (biochemical pActivity 7.1; cellular pActivity 7.11)
PD133426: CXCR2 (cellular pActivity 5.2)
PD129530: CXCR2 (cellular pActivity 5.75); CX3CR1 (cellular pActivity 7.29)
PD179028: CXCR2 (cellular pActivity 6.02)
PD129526: CXCR2 (cellular pActivity 6.17)
CXCR2 antagonist 2: CXCR2 (cellular pActivity 6.46)
PD242853: CXCR2 (cellular pActivity 6.5)
PD178910: CXCR2 (cellular pActivity 6.56)
PD 0220245: CXCR2 (cellular pActivity 6.96)
AZD-5069: CXCR2 (inhibitor, antagonist; biochemical pActivity 9.1); CXCR1 (antagonist; biochemical pActivity 6.9; cellular pActivity 9.4)
SX-682: CXCR2 (inhibitor; biochemical pActivity 7.66); CXCR1 (inhibitor; drug target)
